GO term: regulation of bundle of His cell action potential
Species: Rattus norvegicus
Database: Gene Ontology annotations
Description: Any process that modulates the frequency, rate or extent of action potential creation, propagation or termination in a cardiac muscle cell of the bundle of His. This typically occurs via modulation of the activity or expression of voltage-gated ion channels.
Identifier: GO:0098905
Synonyms: regulation of bundle of His cardiac muscle cell action potential
Parent terms: is a regulation of cardiac muscle cell action potential
Regulates: regulates bundle of His cell action potential
Aspect: biological process
Evidence codes: IEA electronic annotation; ISO sequence orthology

Genes annotated directly (2):
- Rangrf (RAN guanine nucleotide release factor): involved in, ISO
- Gja5 (gap junction protein, alpha 5): involved in, IEA; ISO
